GO Biological Process Annotations 2023
Organism: Homo sapiens
Source: Harmonizome
curated annotations of genes with biological processes

## ERBB4-ERBB4 signaling pathway
Genes: BTC, ERBB4, EREG, NRG1

## regulation of aconitate hydratase activity
Genes: FTMT, FXN, ISCU

## pericentric heterochromatin formation
The assembly of chromatin into heterochromatin that is located adjacent to the CENP-A rich centromere 'central core' and characterized by the modified histone H3K9me3. (Gene Ontology, GO_0031508)
Genes: CENPV, HELLS, SIRT6

## putrescine metabolic process
The chemical reactions and pathways involving putrescine, 1,4-diaminobutane; putrescine can be formed by decarboxylation of ornithine and is the metabolic precursor of spermidine and spermine. (Gene Ontology, GO_0009445)
Genes: AOC1, PAOX, SLC38A2

## regulation of dopaminergic neuron differentiation
Genes: DKK1, FGF20, GSK3B, TIAM1

## micturition
The regulation of body fluids process in which parasympathetic nerves stimulate the bladder wall muscle to contract and expel urine from the body. (Gene Ontology, GO_0060073)
Genes: CHRNA3, CHRNB2, CHRNB4, KCNMA1

## pulmonary artery morphogenesis
The process in which the anatomical structures of the pulmonary artery are generated and organized. The pulmonary artery is the artery that carries blood from the heart to the lungs. (Gene Ontology, GO_0061156)
Genes: BMP4, HEY2, JAG1, LRP2, STRA6

## L-proline biosynthetic process
The chemical reactions and pathways resulting in the formation of L-proline, an L-enantiomer of a chiral, cyclic, nonessential alpha-amino acid found in peptide linkage in proteins. (Gene Ontology, GO_0055129)
Genes: NOXRED1, PYCR1, PYCR2, PYCR3

## negative regulation of oligodendrocyte apoptotic process
Any process that stops, prevents or reduces the frequency, rate or extent of oligodendrocyte apoptotic process. (Gene Ontology, GO_1900142)
Genes: GAS6

## L-lysine import across plasma membrane
The directed movement of L-lysine from outside of a cell, across the plasma membrane and into the cytosol. (Gene Ontology, GO_0097639)
Genes: SLC7A3

## hormone-mediated apoptotic signaling pathway
A series of molecular signals mediated by the detection of a hormone, and which triggers the apoptotic signaling pathway in a cell. The pathway starts with reception of a hormone signal, and ends when the execution phase of apoptosis is triggered. (Gene Ontology, GO_0008628)
Genes: PTH, SST, SSTR3

## N-terminal peptidyl-serine trimethylation
The trimethylation of the N-terminal serine of proteins to form the derivative N,N,N-trimethylserine. (Gene Ontology, GO_0035573)
Genes: NTMT1

## sympathetic neuron projection extension
Long distance growth of a single sympathetic neuron projection involved in cellular development. A neuron projection is a prolongation or process extending from a nerve cell, e.g. an axon or dendrite. (Gene Ontology, GO_0097490)
Genes: NELL1, NELL2, S100B, SEMA3A, SEMA3F

## myeloid progenitor cell differentiation
The process in which a precursor cell type acquires the specialized features of a myeloid progenitor cell. Myeloid progenitor cells include progenitor cells for any of the myeloid lineages. (Gene Ontology, GO_0002318)
Genes: FLT3, MLF1

## regulation of phosphatidylethanolamine metabolic process
Genes: MFSD2A

## xanthine catabolic process
The chemical reactions and pathways resulting in the breakdown of xanthine, 2,6-dihydroxypurine, a purine formed in the metabolic breakdown of guanine but not present in nucleic acids. (Gene Ontology, GO_0009115)
Genes: SORD

## activation of meiosis
Any process that starts the inactive process of meiosis. (Gene Ontology, GO_0090427)
Genes: MEIOSIN, STRA8

## C-terminal protein lipidation
The covalent attachment of a lipid group to the carboxy terminus of a protein. (Gene Ontology, GO_0006501)
Genes: ATG12, ATG16L1, ATG5, ATG7, GPLD1, IRGM

## regulation of macrophage apoptotic process
Any process that modulates the frequency, rate or extent of macrophage apoptotic process. (Gene Ontology, GO_2000109)
Genes: CDKN2A, IRF7, MEF2C, NOD2, SELENOS, SIRT1

## transcription initiation at mitochondrial promoter
A transcription initiation process that takes place at a promoter on the mitochondrial chromosome, and results in RNA synthesis by a mitochondrial RNA polymerase. (Gene Ontology, GO_0006391)
Genes: POLRMT, TFAM, TFB1M, TFB2M

## negative regulation of convergent extension involved in axis elongation
Any process that stops, prevents or reduces the frequency, rate or extent of convergent extension involved in axis elongation. (Gene Ontology, GO_1901233)
Genes: NKD1

## regulation of fibroblast growth factor receptor signaling pathway involved in ureteric bud formation
Any process that modulates the frequency, rate or extent of fibroblast growth factor receptor signaling pathway involved in ureteric bud formation. (Gene Ontology, GO_2000702)
Genes: GATA3

## positive regulation of nuclear cell cycle DNA replication
Any process that activates or increases the frequency, rate or extent of The DNA-dependent DNA replication that occurs in the nucleus of eukaryotic organisms as part of the cell cycle. (Gene Ontology, GO_0010571)
Genes: ATRX, CDC7, DBF4, DBF4B, INO80, WIZ

## positive regulation of transcription factor catabolic process
Genes: SIRT6

## nuclear cell cycle DNA replication initiation
Genes: GINS3, MCM2, MCM3, MCM4, POLA1

## negative regulation of translational elongation
Any process that stops, prevents, or reduces the frequency, rate or extent of translational elongation. (Gene Ontology, GO_0045900)
Genes: CPEB2, CPEB3, SHFL

## negative regulation of hh target transcription factor activity
Genes: ENPP1, GLI1, GLI2, GLI3, SUFU

## negative regulation of CREB transcription factor activity
Any process that stops, prevents, or reduces the frequency, rate or extent of the activity of the transcription factor CREB. (Gene Ontology, GO_0032792)
Genes: ADGRG3, DDIT3, EIF2AK4, FOXP3, SIK1

## transcription elongation-coupled chromatin remodeling
Genes: CDK9, IWS1, SART3, SUPT6H, USP15

## thrombopoietin-mediated signaling pathway
A series of molecular signals initiated by the binding of a thrombopoietin to the thrombopoietin receptor on the surface of a cell, and ending with regulation of a downstream cellular process, e.g. transcription. (Gene Ontology, GO_0038163)
Genes: CIB1, MPL, RBM15, SH2B3, THPO

